Organism: Homo sapiens
Source: Harmonizome dataset NURSA Protein Complexes
Set type: protein complex
Association: protein-protein complex associations by identification of protein in complex recovered using IP-MS
Measurement: protein complex by immuno-precipitation followed by mass spectrometry

Genes (231):
ILF3, TRIP13, HSPA6, UACA, DSP, SERBP1, SYNCRIP, HNRNPH3, LMNB1, PSMB5, H2AZ2, CLIC1, HNRNPA1, TALDO1, PRMT1, SPTAN1, HSP90AB1, TLN1, C4B, DARS1, EEF1A1, HNRNPUL2, LSM14A, PGK1, EEF2,
PCBP2, IDH1, PRKAR2A, EEF1B2P3, TUBB, TUSC1, GALK1, PKM, FUS, LDHA, LMNA, EIF4G1, AIMP2, HSPA4L, PGAM1, DNAJB14, ACLY, HEATR5A, RPS27A, PCMT1, PUM1, POLG, DDX3Y, CCT2, MARS1,
MTHFD1, DDX5, FN1, PCDHGC4, ADAR, IQGAP1, PC, YWHAE, STIP1, QARS, AKR1C3, SPTBN1, PDIA6, VCP, PRDX2, UBAP2, HSPA9, IARS1, RTCB, ENO3, ACTL6A, YBX1, PRDX1, GAPDH, CAPRIN1,
CHTOP, NPEPPS, TUBB4B, SRRM2, UBA1, CNOT3, HNRNPF, HNRNPDL, RRBP1, CCT8, RPLP0, ATP1A1, TKFC, TPR, UBAP2L, PEBP1, EWSR1, TUBA3E, TPM3, EEF1A2, DHX9, THRAP3, H1-6, HSP90B1, TUBAL3,
SLC3A2, SFPQ, HSP90AA1, TSLIG3A, HNRNPU, LRPPRC, CNOT10, KPNB1, P4HB, CNOT9, CDK5RAP2, ALDOA, NDRG1, AKAP8L, ACTG1, DDB1, HCFC1, GAPVD1, IL36RN, PRPH, TUBB7P, HRNR, FLNA, TPI1, ANKRD62,
TANC1, S100A9, DDX3X, TAF15, ILF2, JUP, NOLC1, YBX3, VIM, HNRNPR, UNC13B, TRIP11, GCN1, YWHAG, TKT, WIZ, CLTC, AHCY, ALYREF, CAD, PFKP, PSMD2, TTC1, CALR, POLR2A,
S100A7, MYH10, FTO, ANGEL2, NEFM, HADHA, YWHAQ, HSPA5, AKR1C2, PHGDH, CEP170, MELTF, ARHGEF2, HSPA8, CKAP5, TOP2A, HNRNPK, PCBP1, TUBA1C, ALDH4A1, HSPA1L, PDCD10, ELAVL1, ENO1, DENND5A,
EPRS1, HSPA1B, ACTG2, SHANK3, PLIN3, MKI67, XPO1, YWHAZ, LARS1, PRMT8, SPAG5, DCTN3, HNRNPD, GARS1, PPFIBP1, FLNB, PDIA4, ACTN4, NQO1, ACTC1, RARS1, ATP1A2, UGDH, HSPA2, HSPA4,
ACTB, G3BP2, CLASP2, SRRM1, GART, CLASP1, MYH9, TRIM21, TANC2, TUBB6, DDX1, CNOT2, HNRNPA2B1, HSPD1, MATR3, TUBB2A, CNOT12, PML, HNRNPA3, SEC16A, ARHGAP6, HNRNPC, FASN, TJP1, YWHAB,
GCKR, LTA4H, CNOT1, KIF11, DCD, NUMA1

Gene list: BL2693 (PRMT1)
